Organism: Homo sapiens
Source: Enrichr library Rummagene signatures
Set type: gene sets mined from supplementary tables of open-access papers
Resource: https://rummagene.com/

Labelled up (44):
- ABHD5 (abhydrolase domain containing 5, lysophosphatidic acid acyltransferase)
- ABLIM1 (actin binding LIM protein 1)
- APOO (apolipoprotein O)
- ARSB (arylsulfatase B)
- ATP13A3 (ATPase 13A3)
- CLEC2D (C-type lectin domain family 2 member D)
- CNTN3 (contactin 3)
- CXCR4 (C-X-C motif chemokine receptor 4)
- DPT (dermatopontin)
- EMP2 (epithelial membrane protein 2)
- F3 (coagulation factor III, tissue factor)
- FERMT2 (FERM domain containing kindlin 2)
- FST (follistatin)
- GAB2 (GRB2 associated binding protein 2)
- GAB4 (GRB2 associated binding protein family member 4)
- GPR155 (G protein-coupled receptor 155)
- HAND2 (heart and neural crest derivatives expressed 2)
- HSD17B6 (hydroxysteroid 17-beta dehydrogenase 6)
- IGF1R (insulin like growth factor 1 receptor)
- ITPR1 (inositol 1,4,5-trisphosphate receptor type 1)
- KDR (kinase insert domain receptor)
- KIAA0040 (KIAA0040)
- KIAA1217 (KIAA1217)
- LGR4 (leucine rich repeat containing G protein-coupled receptor 4)
- LRIG1 (leucine rich repeats and immunoglobulin like domains 1)
- NFE2L1 (NFE2 like bZIP transcription factor 1)
- NR1D1 (nuclear receptor subfamily 1 group D member 1)
- PARM1 (prostate androgen-regulated mucin-like protein 1)
- PLCL1 (phospholipase C like 1 (inactive))
- PRKAB2 (protein kinase AMP-activated non-catalytic subunit beta 2)
- PRUNE2 (prune homolog 2 with BCH domain)
- RBP1 (retinol binding protein 1)
- RGS9 (regulator of G protein signaling 9)
- RNF19A (ring finger protein 19A, RBR E3 ubiquitin protein ligase)
- SAT1 (spermidine/spermine N1-acetyltransferase 1)
- SLC29A1 (solute carrier family 29 member 1 (Augustine blood group))
- SNX10 (sorting nexin 10)
- SYTL4 (synaptotagmin like 4)
- TIMP3 (TIMP metallopeptidase inhibitor 3)
- TM4SF1 (transmembrane 4 L six family member 1)
- TSC22D3 (TSC22 domain family member 3)
- TUT7 (terminal uridylyl transferase 7)
- UBASH3B (ubiquitin associated and SH3 domain containing B)
- UCP2 (uncoupling protein 2)

Gene set: PMC7299312-pgen.1008601.s013.xlsx-NUP UP All treatments-Unnamed 8
Study: PMC7299312
